CYP7B1 (Homo sapiens): relations recorded in curated interaction databases

CYP7B1 interacts with DDR2 (IntAct/BioGRID) [PMID 35384245]; GHITM (IntAct/BioGRID) [PMID 28514442]; UBB (IntAct/BioGRID) [PMID 28514442, 33961781].